arid3b
Homo sapiens, Harmonizome dataset GeneRIF Biological Term Annotations

AT rich interactive domain 3B (BRIGHT-like). This gene encodes a member of the ARID (AT-rich interaction domain) family of DNA-binding proteins. The encoded protein is homologous with two proteins that bind to the retinoblastoma gene product, and also with the mouse Bright and Drosophila dead ringer proteins. A pseudogene on chromosome 1p31 exists for this gene. Members of the ARID family have roles in embryonic patterning, cell lineage gene regulation, cell cycle control, transcriptional regulation and possibly in chromatin structure modification. [provided by RefSeq, Jul 2008] (NCBI Entrez Gene Database, 10620)

Set type: biological term
Association: gene-biological term associations from literature-supported statements describing functions of genes
Measurement: association by literature curation

Genes (5):
MYCN, MIR125B1, MIR125A, ARID3B, MIR125B2
